Synaptic vesicle glycoprotein 2A (SV2A)
Therapeutic Target Database, successful target

Gene: SV2A
Synonyms: SV2A
Class: Major facilitator superfamily
Function: Plays a role in the control of regulated secretion in neural and endocrine cells, enhancing selectively low-frequency neurotransmission. Positively regulates vesicle fusion by maintaining the readily releasable pool of secretory vesicles.

Drugs by highest clinical status
Approved: Brivaracetam (inhibitor); Levetiracetam (modulator)
Phase 2/3: Padsevonil
Discontinued in Phase 3: Seletracetam (binder)
